# 24-cell embryo Ce

Organism: Caenorhabditis elegans
Source: WormBase development annotations

Fourth cleavage of the AB lineage. Contains 24 cells.

Genes expressed at this stage (1):
- pkc-3 (Protein kinase C-like 3): WBPaper00059266

Identifier: WBls:0000085
Parent terms: is a occurrent; is a C. elegans life stage occurring during blastula embryo; part of blastula embryo Ce
